Structure: P lineage cell
Species: Caenorhabditis elegans
Database: WormBase anatomy annotations
Description: A cell that is the P embryonic blast cell or is a lineal descendant of P.
Identifier: WBbt:0008590
Parent terms: is a Cell

Genes expressed here (5):
- gpa-4 (Guanine nucleotide-binding protein alpha-4 subunit): WBPaper00061757
- gpr-1 (G-protein regulator 1): WBPaper00006289
- gpr-2 (G-protein regulator 2): WBPaper00006289
- mcm-4 (DNA replication licensing factor mcm-4): WBPaper00037904
- oef-1 (C2H2-type domain-containing protein): WBPaper00053382
